ZNF230 (zinc finger protein 230)
Homo sapiens, ChEA3 tissue library, colon

Content: genes co-expressed with the factor in samples of this tissue

Co-expressed genes (300):
RP11-44F14.4, ARMH2, ZNF200, ZNF234, RXFP2, RP11-420J11.1, OR5BS1, PA2G4P1, CTB-179I1.1, FHIT, AC005033.6, RP13-177J6.4, RP11-642E20.2, RP11-40H19.1, CCR12P, SLC12A3, ARL11, FCF1P3, PRKAG3, RP11-366L18.1, MROH9, RP11-429A20.2, TMEM232, NTF6B, MTND1P3,
RP5-1158E12.2, LSM3P5, RP11-304C12.4, RP11-66N5.2, C1orf146, RP11-1113C11.2, CTC-447K7.1, RPL23AP56, RP11-301G23.1, FTLP4, SPAM1, EI24P4, DSC1, FRG2JP, RP11-54P19.1, RP11-109N23.5, EFL1P2, RP11-4M23.7, BET1, RP11-491H9.3, ARIH2P1, LL0XNC01-116E7.4, RP11-296C13.1, TRBV10-1, ACTR3BP4,
PABPC1P12, CELA1, SERBP1P4, RPL22P19, FSHR, AL357140.1, OR52A4P, ATG4AP1, AC010091.1, RP11-329N22.2, RP11-1365D11.1, RP11-79C23.1, OGFOD1P1, MRPL2P1, HSPD1P8, OR4K3, RP11-345I18.4, RP11-1166P10.6, RP13-313G19.2, VN1R6P, AMMECR1LP1, MTND4P2, OR6C65, CYLC2, MCHR2,
LRRC72, MIPEPP2, OR4A2P, TFAP2D, OVCH2, BX072566.1, BOLA3P1, CTD-2110K23.1, CMSS1, BNIP3P35, AC008984.6, OR8D4, RP11-317B3.2, RP11-191L9.5, RP11-160H12.3, TSBP1, KRTAP8-1, RP11-20E23.1, RP11-212D19.5, RP11-366M4.8, RP11-734E19.1, SEL1L2, GUCY2F, RP11-651P23.2, RP11-385M4.3,
HECW1, OR4Q3, SLC25A51P2, SLC9B1P2, OR11H6, OR4A44P, ZSWIM5P1, SPANXN2, POTEB, RP11-289I10.3, AF241726.2, ACTR3P3, RP11-497J7.1, AC098614.1, RBM43P1, RP11-428G5.6, GJA10, OR13D1, CYB5R4, ADAM20P2, RP4-673D20.3, MTND1P6, RP4-560B9.5, RP11-681L4.2, RP3-378P9.1,
NPAP1P6, RP11-646J21.7, RPL7P46, AHCYP3, RP11-751K21.1, SPATA31F3, OR9N1P, HNRNPH1P2, OR2T32P, RP11-175B9.2, RP11-56P9.5, RP11-507D14.4, RP4-753D5.3, OR1G1, RP11-146P2.1, RAB9BP1, CDH12, AC096553.5, LRRC34P1, TRAPPC2P2, CYCSP20, RP11-609L3.2, OR4K7P, OR11H4, RP11-192B18.1,
OR5AP1P, SAA3P, RP11-10E6.1, RP11-482L11.1, RP11-517P14.7, LLNLR-276E7.1, RP11-325K19.6, RP11-1081L13.5, RP11-325O24.2, HMGB1P47, RP11-126M14.1, RP11-322L17.1, VN1R9P, CTD-2552B11.3, OR4A50P, RP11-85D18.1, NDUFA5P5, RP11-688D15.2, AC005040.3, OR7D4, OR4A15, RP11-159H10.1, AKR1B1P7, RP1-172I22.1, EXTL2P1,
FTH1P25, OR7A11P, OR1D2, OR4A8, GNPATP, CYCSP28, TRIM51CP, OR5G4P, RP11-75N20.2, RP11-197P3.1, ASS1P2, ARF1P1, SSR1P1, AC073143.1, MAGEB10, RP11-983G14.5, RP1-59B16.1, PPP1R8P1, TMEM97P2, RP11-589F4.2, SETP1, RP11-753E22.2, CTC-320C6.1, CEP57L1P1, RP11-758G22.2,
RP11-696N14.3, RP4-717M23.2, RP4-609E1.2, RP11-861L17.2, RP11-353J17.3, MTCO2P20, RP11-428F18.2, OR4F2P, IL5RA, C4orf17, TAFA2, SGO1P1, RP5-1049N15.2, RP11-261B23.2, MTND4P34, RP11-336F14.1, DEFB116, RP11-61G24.1, OR10AE1P, ZMAT4, RP11-77P16.1, OR8F1P, LACRT, AP000860.2, RP11-393K19.1,
RESP18, RP13-24G8.2, EI24P2, KLF3P2, RBM17P1, CYP1D1P, GLYATL1P4, IQCF1, CTD-2299E8.1, TGM7, MTND4P18, RP11-37J13.1, EDDM3B, NXNP1, MRPS16P2, RP11-307I2.1, KRTAP24-1, DPRXP2, GCSHP1, PDSS1P2, AC092106.2, HMGN1P34, SERPINA7P1, BNIP3P32, OR8V1P,
VENTXP2, MTNR1B, CH17-223I5.1, CTC-830E23.1, ZNF717, MTND6P21, DPPA5P1, RP13-75G22.1, NDUFB4P4, RPS5P7, C16orf78, CYCTP, NOL4, SMARCE1P1, RP11-339B21.8, MAGEB3, PRAMEF2, CTC-457E21.10, PLEKHA8P1, ZNF879, AC084121.14, RP11-485B17.3, DEFB129, GCNT2P1, AMER3,
TEX26, RP11-313I2.6, SERBP1P3, SPA17P1, DNAJC19P1, CTC-260E6.12, HAUS3, CLUHP8, RP5-981L23.2, OSTCP6, TSEN15P3, ZNF519P3, ZNF555, TOX4P1, OR2AS2P, OR10H4, TRIM49, BEND7P1, MRPL53P1, RP11-108N13.1, RP4-789D17.4, MTND5P33, SOX5P1, GRM7, RP11-591L14.2
